Relations of Homo sapiens TBCB in curated interaction databases, through Pathway Commons

TBCB interacts with AARSD1 (BioGRID) [PMID 26344197]; ACE2 (BioGRID) [PMID 36057605]; AHCY (BioGRID) [PMID 35831314]; ALDH7A1 (BioGRID) [PMID 22863883]; ANXA6 (BioGRID) [PMID 26344197]; ARAF (IntAct/BioGRID) [PMID 32707033]; ASNS (BioGRID) [PMID 22863883]; BICD2 (BioGRID) [PMID 28718761]; CAPNS1 (BioGRID) [PMID 22863883]; CCNF (BioGRID) [PMID 36114006]; CDK9 (BioGRID) [PMID 27684187]; CFTR (IntAct) [PMID 36012204]; CKB (BioGRID) [PMID 22863883]; CSE1L (BioGRID) [PMID 22863883]; D2HGDH (BioGRID) [PMID 26344197]; DUSP12 (BioGRID) [PMID 27432908]; EIF5 (BioGRID) [PMID 22863883]; ELAVL1 (BioGRID) [PMID 19322201]; ENG (IntAct/BioGRID) [PMID 31540324]; ERP44 (BioGRID) [PMID 22863883]; FERMT2 (BioGRID) [PMID 22863883]; GAN (IntAct/BioGRID/HPRD) [PMID 16303566, 28393858]; GART (BioGRID) [PMID 35831314]; GSS (BioGRID) [PMID 22863883]; H2BC10 (IntAct/BioGRID) [PMID 25281560].
TBCB interacts with H2BC4 (IntAct/BioGRID) [PMID 25281560]; H2BC6 (IntAct/BioGRID) [PMID 25281560]; H2BC7 (IntAct/BioGRID) [PMID 25281560]; H2BC8 (IntAct/BioGRID) [PMID 25281560]; HK2 (BioGRID) [PMID 26344197]; HNF4A (BIND) [PMID 14988562]; HNRNPA3 (BioGRID) [PMID 35831314]; HSCB (IntAct/BioGRID) [PMID 28380382]; HSP90AB1 (BioGRID) [PMID 35831314]; HSPA1A (BioGRID) [PMID 32687490]; HSPA1B (BioGRID) [PMID 32687490]; HSPA7 (BioGRID) [PMID 32687490]; IFI16 (IntAct/BioGRID) [PMID 25665578]; ISOC1 (BioGRID) [PMID 22863883]; LGSN (BioGRID) [PMID 26344197]; LRRK2 (IntAct/BioGRID) [PMID 31046837]; MAP3K7 (IntAct/BioGRID) [PMID 32707033]; MAPRE1 (BioGRID) [PMID 22863883]; MAPT (IntAct) [PMID 35063084]; MKRN2 (BioGRID) [PMID 35831314]; MSN (BioGRID) [PMID 35831314]; MYC (BioGRID) [PMID 29467282]; MYLK4 (IntAct/BioGRID) [PMID 32707033]; MYO1E (BioGRID) [PMID 22863883]; NAA40 (BioGRID) [PMID 33916271].
TBCB interacts with NDN (IntAct/BioGRID) [PMID 32529326]; NEK7 (IntAct/BioGRID) [PMID 32707033]; NTRK1 (BioGRID) [PMID 25921289]; OGFOD1 (BioGRID) [PMID 22863883]; OTUB1 (IntAct) [PMID 26752685]; PAK1 (IntAct/DIP) [PMID 17389360]; PCNA (BioGRID) [PMID 35831314]; PDIA4 (BioGRID) [PMID 22863883]; PIWIL2 (BioGRID) [PMID 28393858]; PLBD2 (BioGRID) [PMID 26344197]; PLEKHA4 (BioGRID) [PMID 31091453]; PLPBP (BioGRID) [PMID 22863883]; PPP1CA (BioGRID) [PMID 22863883]; PPP1R14B (BioGRID) [PMID 26344197]; PRIM1 (BioGRID) [PMID 35831314]; PRKCZ (IntAct/BioGRID) [PMID 32707033]; PSME1 (BioGRID) [PMID 35831314]; PTGES3L-AARSD1 (BioGRID) [PMID 26344197]; PTMA (BioGRID) [PMID 22863883]; RICTOR (BioGRID) [PMID 35973513]; RIN3 (IntAct/BioGRID) [PMID 32552912]; RIPK4 (IntAct/BioGRID) [PMID 32707033]; SAR1B (BioGRID) [PMID 35271311]; SCPEP1 (BioGRID) [PMID 22863883]; SNCA (BioGRID) [PMID 36634849].
TBCB interacts with SNRPF (BioGRID) [PMID 22863883]; STK24 (BioGRID) [PMID 22863883]; STK26 (BioGRID) [PMID 22863883]; TBCE (BioGRID) [PMID 35831314]; TCP1 (BioGRID) [PMID 35831314]; TPT1 (BioGRID) [PMID 22939629]; TRIM28 (BioGRID) [PMID 29955894]; TRIM67 (BioGRID) [PMID 36215168]; TUBA1A (BioGRID) [PMID 18199681, 35831314]; TUBA1B (BioGRID) [PMID 35271311]; TUBA4A (IntAct/BioGRID/HPRD) [PMID 9265649, 28514442, 33961781]; TWF2 (BioGRID) [PMID 22863883]; TXNDC5 (BioGRID) [PMID 22939629]; UBFD1 (BioGRID) [PMID 22863883]; USP7 (IntAct/BioGRID/HPRD) [PMID 16713569]; VCL (BioGRID) [PMID 22863883]; XPNPEP1 (BioGRID) [PMID 26344197]; XRN2 (BioGRID) [PMID 35831314]; YWHAE (BioGRID) [PMID 22863883]; YWHAH (BioGRID) [PMID 22863883]; ZRANB1 (BioGRID) [PMID 35944360].
TBCB is in a complex with TBCE (CORUM) [PMID 28126905]; TUBA1A (CORUM) [PMID 28126905].